Organism: Homo sapiens
Source: Harmonizome dataset HuGE Navigator Gene-Phenotype Associations
Set type: phenotype
Association: gene-phenotype associations by automated GWAS curation
Measurement: genetic association by text-mining

Genes (9):
- VEGFA (vascular endothelial growth factor A)
- HLA-B (major histocompatibility complex, class I, B)
- CTNNB1 (catenin beta 1)
- TLR4 (toll like receptor 4)
- CCR5 (C-C motif chemokine receptor 5)
- HLA-A (major histocompatibility complex, class I, A)
- HLA-DRB1 (major histocompatibility complex, class II, DR beta 1)
- TNF (tumor necrosis factor)
- CCL11 (C-C motif chemokine ligand 11)

Set: Retroperitoneal Fibrosis
